parvicellular (lateral) subparafascicular nucleus
Mus musculus, Enrichr library Allen Brain Atlas

Set type: genes expressed above or below the brain average in a brain structure
Resource: http://www.brain-map.org/

Up-regulated or higher (301):
Chst2, Ttc19, Bok, Pakap, Agfg1, Itgae, Rnf213, Aoc3, Shd, Cnksr3, Med12l, Fam110b, Rorb, Adamts19, Pdcd1, Vwce, Arhgap29, Sema3f, Scarf1, Mlycd, Cdk1, Lypd6, Ankrd34c, Shisal1, Cbln2,
Ociad2, Lsm11, LHFP, Ramp3, Wnt5b, Pstpip1, Adgrf1, Ift57, Gng3, Or52i2, Gnal, Acsl3, Tanc1, Cachd1, Elf2, Ripply2, Ddx4, Surf6, Zfp804a, Zfp14, Vav3, Btbd16, Fkbp10, Or1j1, Gdpd5,
Rhob, Fbxl12, Gabrd, Gfra4, Ybey, Tmem163, Zdhhc22, Slc9a1, Srgap1, Cnga2, Reep2, Septin10, Ggps1, Ntng1, Nudt13, Glce, Gdf11, Ppp2r5d, Thap7, Txk, Slc25a37, Nkain2, Gabra4, Mrps28, Vac14,
Mex3d, Tcf7l1, Rrad, Pms1, Kremen2, CLEC18B, Slitrk3, Trpm6, Gtf2h4, Tcf7l2, Or51b6, Cd93, Cenpp, Axin2, Syt9, Rab37, Rgs16, Elmo1, Hsf2bp, Stxbp6, Senp8, Chrnb2, Loxl3, Il5, Tmem45b,
Gbx2, Tdp1, B4galt5, Il9r, Zmat4, Prkcd, Th, Sytl3, Slc29a1, Thoc1, Fzd5, Nell1, Osbpl3, Rims2, Edil3, Prdm6, Kitl, Nt5dc3, Atpaf1, Cemip2, Lhfpl3, Angptl2, Ahr, Slc6a16, Pou4f3,
Alk, Txnrd1, Lcn8, Ncapg, Kirrel1, Ywhaq, Lrfn3, Cck, Snapc2, Plcb4, Nln, Epha1, Bpifb3, Slc22a2, Amotl1, Ttll10, Rnf220, Kcnj9, Bace2, Oxnad1, Lcp2, Cavin4, Or4k2, Lef1, Ydjc,
Grid2ip, Hes3, Cit, Rgs8, Mex3c, Wfdc1, Dipk1c, Zdhhc12, Tnnt1, Hoxd9, Col15a1, Glra3, Tafa4, Shisa9, Stx5a, Lss, Ctsw, Gpr12, H2aj, Ier3, Ribc1, Spats1, Gpr153, Kcna4, Rgr,
L1cam, Kntc1, Gpr4, Socs6, Samd5, Lhfpl2, Lypd6b, Cxcl5, Vangl1, Wnt9a, Opn3, Adarb1, Klhl25, C16ORF96, C4ORF51, Gjc1, Rpgr, Irag1, Ptpn11, Phex, Il20, Ptpn4, C9ORF152, Rasl11a, Rbms3,
Mboat1, Calcr, Tshb, Hlf, Scube2, Gtf2ird1, Tektl1, Apold1, Epha2, Adgrf5, Kcnc2, Hmx3, Prap1, Cacnb2, Sdk2, Arsj, Fgf16, Lrtm2, Ctnna2, Chrna4, Slc17a6, Atad5, SLCO1B3, Ero1b, Fzd1,
Ghdc, Irf6, Cd44, Clmn, Zbtb6, Tspan14, Eml1, Creg1, Insc, Nrip2, Tiparp, Ptpn3, Mical2, Stx2, Myo15a, Disp3, Adamts15, Abhd12b, Slfnl1, Gbp6, Stag3, Actl9, Wscd1, Csrp1, Cldnd2,
Secisbp2l, Clcf1, Srpk3, Plekhg1, Xylt2, Chst3, Dio1, Gpha2, Rims3, Snx29, Amn, KIAA1804, Ces5a, Lrrtm1, Ppie, Dusp12, Sult1c2, Vwde, Oaz3, Plcxd2, Pdp1, Sh3d19, ZNF665, Grm1, Zfp423,
Spock3, Unc45b, Sptlc2, Tsga13, Slitrk6, Gip, Ints4, Aldh1l1, Ctrc, Sash1, Nxph1, Cacna1c, Entrep1, Cbln4, Nkd1, Rxrg, Otop3, Galk2, Ctla4, Nek11, Clptm1l, Rora, Trip13, Clec14a, Apoa1,
Slc12a8

Down-regulated or lower (300):
Cxcl10, Aqr, Cdkal1, HIST1H2BI, Mrpl24, Prelp, Cyp24a1, Gadd45b, Agfg2, Psmd12, Noxo1, Seh1l, Tshz2, Mpp4, Rnf144b, Dpp3, Palmd, Exph5, Cep192, Plac8l1, Epgn, Ube2g2, Kcnmb1, Guca1a, Lrrc18,
C12ORF60, Dennd3, St8sia4, Ccdc80, Cdca2, Pag1, Dtymk, Gemin5, Ccl17, Prss22, C1ORF115, Rabl3, Elmo3, Clhc1, Tmem237, Trpv2, Ddah2, Gmip, Pigc, Rspo2, Tinagl1, Sephs2, Gbp7, Atp6v0a4, Ltbp2,
Gcc2, Peli2, Mmp8, Chmp2b, Lep, Lrit1, Nubp2, Kera, Fgf6, Suox, Nxn, Slc22a12, Onecut2, Sfrp1, Tnfrsf11b, Pnrc2, ADH1C, Snx4, Gata4, Adra2c, Tmtc1, Dnase2a, Hspb8, Or4e2, Ybx2,
Nynrin, Fhad1, Tor1a, Oxa1l, Trpv1, Ckap2l, Cimap1c, Cdc42bpg, Mrgprx3-ps, Wfdc9, Wbp2nl, C17ORF67, Prlhr, Miox, Kbtbd2, Dnaja4, Btg3, ZNF184, Slc43a1, Nuak1, Itgb5, Gabra2, Trim24, Galnt7, Rhbdd1,
Inhbc, Capza3, Gpr45, Mgat2, Cfi, Alox12b, C20ORF173, Ifne, Calml4, Sim1, Prps2, Snx5, Tex22, Gca, Itga11, Nagk, Aste1, Ssbp3, C1galt1, Klhl8, Fundc1, Zdhhc21, Rbm47, Kdm5c, Or5i1,
Myorg, Prkx, Ccr8, Grpel2, Zbbx, B3gnt5, Cox17, Akr1d1, Klhdc7a, Nmu, Ccrl2, Slc35d1, Aldh16a1, Fsip1, Fabp6, Abhd5, Eif4enif1, Camp, Alppl2, Gfap, Vkorc1, Hunk, Hhat, C1ORF228, Gpr135,
Prdx6, Mpped2, Tm2d2, Slc39a12, Pcdhgb7, B3galt1, Ift74, Slc44a5, Nras, Mrgprg, Nek5, Lcmt2, Lifr, Chst15, Slc67a2, AKR1C3, Tas2r146-ps1, Rpap1, Fxyd1, Tnip3, Gcsh, Nfil3, Surf4, Tg, Tlr8,
ZNF446, Poll, Atf1, Fasl, Cntf, Cul7, Dtna, Slc30a10, Ubl4a, Cpa1, Lrit2, Zfp474, Dhx29, Rbbp8, Gab2, Ly96, Blzf1, Pspn, Htr5a, Prr23a1, Il6, Sox6, Cblif, Akr1b1, Hpcal1,
Xbp1, Commd1, Bcl2a1a, Tst, Rfx3, Lgi4, Gimap4, Elf3, Mrps18c, Gcnt2, Tigd4, Trem1, Rbp1, Rassf1, Prkaa2, OR7A17, C8ORF59, C18ORF54, Thbs2, Lclat1, Ascc3, Snx11, Sh2d1a, Or4d6, Ern1,
Klk7, Ppil6, Aurkc, Tmlhe, Pak6, Srbd1, Nufip2, Lrrc8a, Tle4, Gdf9, Hps4, Cenph, Tmco4, Slc33a1, Cdc14b, Rgsl1, C2ORF50, Laptm4b, Aox1, Rnf41, Uggt2, Ephx1, Cct6b, Ppwd1, Spmip8,
TAS2R40, Amigo3, Frem2, Rpl12, Or13g1, C2ORF69, Trdn, Gsc, Tmem185b, Gucy2d, Lrrk2, Armc2, Mpeg1, Sync, Cnot8, Layn, Slc7a1, As3mt, Supt7l, Pip, Tada2a, Lgals3, Aldh4a1, Liph, Rhpn1,
Lctl, Ppil1, Marchf4, Catsper3, Padi1, Hyls1, Cela2a, Fbxw9, Spef2, Rnf139, Pigf, Adgra3, C20ORF96, Gpam, Adamts12, TAS2R7, Pla1a, Rps6ka2, Gns, Neurl1a, Asb11, Sp110, Zbtb7c, Btk, Ythdf2
